Gene list: dauer larval development (GO:0040024)
Species: Caenorhabditis elegans
Database: WormEnrichr library Coexpression Predicted GO Biological Process 2018
Set type: genes predicted for the term from their co-expression with genes already linked to it

Genes (200):
aat-5, abts-3, ace-2, acy-1, acy-2, acy-3, aex-3, amt-3, apa-2, atgp-1, B0198.3, bug-1, cab-1, cal-4, camt-1, cca-1, ccb-1, cccp-1, cdk-14, cdka-1, ceh-18, cfi-1, cha-1, che-12, che-3,
cka-2, ckk-1, ckr-2, clip-1, cmk-1, cpna-5, daf-19, daf-37, daf-5, daf-7, dep-1, dgk-1, dlk-1, dop-1, dop-2, dop-3, dop-5, dyc-1, dyn-1, eat-4, egl-10, egl-19, egl-2, egl-21, egl-8,
exc-5, exc-7, F10E7.9, F21D12.3, F54C9.7, fbxl-1, flp-1, flp-9, frm-3, gap-1, gar-1, gar-2, gar-3, gbb-1, gbb-2, gcy-32, gcy-8, glc-3, glr-1, glr-5, gnrr-4, gpa-3, gpa-7, gpcp-1, grk-2,
hda-4, hif-1, hlh-30, ida-1, ist-1, jac-1, jnk-1, jph-1, K09E9.4, kcc-2, kcnl-2, kin-1, kin-2, kin-29, klc-2, kvs-1, lad-2, lgc-39, lgc-4, lgc-50, lgc-56, lgc-58, lim-4, lin-14, lin-2,
lin-59, lite-1, lron-14, M03C11.1, madd-2, madd-4, mapk-15, marc-5, mec-1, mec-18, mec-4, mef-2, mgl-2, mgl-3, nca-2, ncx-4, nhr-6, nlg-1, nlp-1, nlp-14, npr-16, npr-18, npr-28, npr-3, olrn-1,
pde-1, pde-3, pde-4, pdfr-1, plc-1, plx-2, ptl-1, ptp-3, qui-1, rab-3, rbf-1, rga-6, rimb-1, rpm-1, sad-1, saeg-1, sbt-1, scd-2, sem-4, slo-1, slo-2, sma-9, snet-1, snt-4, soc-2,
sol-1, svh-5, syd-1, syg-1, tag-180, tax-6, tbc-16, tbc-18, tbc-8, tmc-1, tom-1, tpa-1, trk-1, trp-1, trp-2, twk-17, twk-43, twk-7, tyra-3, ubc-17, unc-10, unc-103, unc-104, unc-13, unc-14,
unc-16, unc-18, unc-2, unc-25, unc-31, unc-36, unc-41, unc-43, unc-44, unc-49, unc-53, unc-58, unc-64, unc-7, unc-70, unc-73, unc-77, unc-79, unc-80, unc-86, unc-9, vhp-1, zag-1, zfh-2, zoo-1
